GO0032839 dendrite cytoplasm
Homo sapiens, miEAA, miRWalk GO mature

microRNAs (30):
hsa-miR-1-3p, hsa-miR-101-3p, hsa-miR-103a-3p, hsa-miR-10a-5p, hsa-miR-124-3p, hsa-miR-128-3p, hsa-miR-148b-3p, hsa-miR-155-5p, hsa-miR-16-5p, hsa-miR-181a-5p, hsa-miR-181b-5p, hsa-miR-185-5p, hsa-miR-197-3p, hsa-miR-205-5p, hsa-miR-222-3p, hsa-miR-26b-5p, hsa-miR-30c-5p, hsa-miR-335-5p, hsa-miR-34a-5p, hsa-miR-374b-5p, hsa-miR-375-3p, hsa-miR-377-3p, hsa-miR-378a-3p, hsa-miR-424-5p, hsa-miR-484,
hsa-miR-497-5p, hsa-miR-503-5p, hsa-miR-9-5p, hsa-miR-93-3p, hsa-miR-98-5p
